Organism: Bos taurus
Source: Gene Ontology annotations
Aspect: biological process
Evidence codes: IEA electronic annotation

Genes annotated directly (1):
- PLS1 (plastin 1): involved in, IEA

GO term: intestinal D-glucose absorption
Uptake of D-glucose into the blood by absorption from the small intestine.
Identifier: GO:0001951
Parent terms: is a intestinal hexose absorption
